UBXN6
Homo sapiens, miEAA, miRTarBase mature

microRNAs (2):
hsa-miR-18a-3p, hsa-miR-186-5p
